# Monoamine transport

Organism: Homo sapiens
Source: Harmonizome dataset WikiPathways Pathways 2024
Set type: pathway
Association: protein-pathway associations from curated pathways
Measurement: association by literature curation

The directed movement of monoamines, organic compounds that contain one amino group that is connected to an aromatic ring by an ethylene group (-CH2-CH2-), into, out of or within a cell, or between cells, by means of some agent such as a transporter or pore. (Gene Ontology, GO_0015844)

Genes (32):
ACHE ADORA2A AGT AMPH CDC25C DBH FBXO32 HRH3 IL1B IL1R1 ITGB3 MAPK14 NECTIN2 NOS1 PPP2CB RBL2 SCAMP2 SLC5A7 SLC6A1 SLC6A2 SLC6A3 SLC6A4 STX1A SYN1 TDO2
TGFB1I1 TH TNF TNFRSF11B TPH2 TSC2 UNC13B

Link: https://www.wikipathways.org/pathways/WP727.html
